Disease: autosomal dominant intellectual developmental disorder type FRA12A
Species: Caenorhabditis elegans
Database: Alliance of Genome Resources disease annotations
Description: An autosomal dominant intellectual developmental disorder that has material basis in heterozygous expanded CGG repeat in the 5-prime untranslated region of the DIP2B gene on chromosome 12q13.
Identifier: DOID:0061049
Synonyms: intellectual disability, FRA12A type; mental retardation, FRA12A type
Parent terms: is a autosomal dominant intellectual developmental disorder; is a chromosomal disease
Evidence codes: IEA electronic annotation

Associated genes (1):
- dip-2 (AMP-dependent synthetase/ligase domain-containing protein;DMAP1-binding domain-containing protein): implicated via orthology, IEA based on DIP2B (Hsa)
